Organism: Homo sapiens
Source: Enrichr library Rare Diseases AutoRIF ARCHS4 Predictions
Set type: genes associated with a disease
Resource: https://amp.pharm.mssm.edu/geneshot/

Genes (200):
A2M, ABCD1, ACP2, ACP5, ACVRL1, ADAP2, AFAP1L1, AMPD3, ANO6, AP1B1, APOE, ARHGAP31, ARHGEF10L, ARHGEF11, BCL6B, C1QA, C1QB, C1QC, C2, C3AR1, CAPG, CCL2, CCR1, CCR5, CD14,
CD4, CD81, CD84, CD93, CDH5, CEBPA, CEBPB, CHMP4B, CLCN7, CLEC14A, CLEC5A, CMKLR1, CREG1, CSF1R, CTSB, CTSD, CTSH, CTSL, CTSZ, CXCL16, CYFIP1, CYP27A1, DLL4, DNASE1L1, DOCK4,
DRAM1, EHD4, EMILIN2, ENG, EPAS1, FAM20C, FCGRT, FGD5, FHOD1, FLII, FLT1, FLVCR2, FMNL3, FOLR2, FPR3, FTH1, FTL, FUCA1, FURIN, FZD4, GAA, GASK1B, GJA4, GM2A, GNAI2,
GNS, GPR84, GPX1, GRN, GSN, H6PD, HEXB, HMOX1, HNMT, HSPG2, ICAM1, IFI30, IFNGR2, IL13RA1, IRF5, KCNK13, KCTD12, LAMP1, LDHD, LGALS9, LGMN, LHFPL2, LILRB4, LILRB5, LIPA,
LRP1, MAFB, MAN2B1, MAPKAPK2, MARCO, MCAM, MERTK, METRNL, MGAT1, MMP12, MMP14, MMP19, MMP9, MMRN2, MRC1, MS4A4A, MSC, MYO18A, MYO9B, NFE2L1, NINJ1, NPC2, NPL, NPR1, NR1H3,
NRP1, NUCB1, OGDH, OLFML2B, OSCAR, PDGFB, PECAM1, PFKFB3, PI4K2A, PILRA, PLA2G7, PLAUR, PLD3, PLEKHM2, PLEKHO2, PLXND1, PNPLA6, PSAP, PTPRB, PXDC1, RAB20, RAB5C, RAB7B, RAPGEF1, RASIP1,
RASSF4, RGL1, RNASE1, ROBO4, RUFY4, SCARF1, SELENOP, SEMA6B, SERPING1, SH3TC1, SIGLEC1, SIGLEC9, SIRPA, SLAMF8, SLC15A3, SLC16A3, SLC27A3, SLC43A3, SLC49A3, SLCO2B1, SPHK1, SPSB1, SPTBN1, SQOR, SRC,
STAB1, TBC1D2B, TGFBR2, TIE1, TLN1, TMBIM1, TMEM51, TNFSF13, TNIP1, TNS1, TNS3, TOM1, TPCN1, TPP1, TREM2, TRIP10, TRPM2, TSPAN4, TTYH3, TYMP, TYROBP, VAC14, VSIG4, WDR81, ZNF710

Set: Reactive angioendotheliomatosis
